Gene list: ITPR2 IDG ionchannel ARCHS4 coexpression
Species: Homo sapiens
Database: Enrichr library ARCHS4 IDG Coexp
Set type: genes whose expression correlates most with the named gene across public RNA-seq samples
Resource: http://amp.pharm.mssm.edu/archs4

Genes (299):
A2M, ABCA6, ABCB11, ABCB4, ABCC4, AC005477.1, AC006987.4, ACADSB, ACSL4, ADH1A, ADH4, ADH6, AFF1, AHNAK, AHR, AKAP13, ALB, AMBP, ANGPTL3, ANKRD44, ANO6, AOX1, AP000769.1, APOB, APOH,
APOL6, ARAP2, ARFGEF1, ARFGEF2, ARHGAP18, ARHGAP26, ARHGAP31, ARHGEF12, ASH1L, ASXL2, ATM, ATP11A, ATP11B, ATP8A1, B4GALNT2, BCL2, BHLHE41, BIRC6, BIVM-ERCC5, BLTP1, BMP2K, BTAF1, C1QB, C2, C2orf72,
C3, C4A, C4B_2, C5, C6, CCR9, CD302, CD80, CDK12, CENPUP2, CEP192, CEP350, CFH, CFI, CFLAR, CHD2, CIITA, COBLL1, CP, CPB2, CRYBG1, CSF1R, CYBB, CYP2C8, CYP2C9,
DDHD1, DDX17, DDX18P1, DENND11, DENND3, DENND4A, DENND4C, DGKD, DICER1, DIP2B, DMXL1, DNAJC13, DNM1P47, DOCK10, DOCK11, DOCK2, DOCK4, DOCK8, DPYD, DPYS, DYRK1A, ELF1, ELK4, ENTPD1, EP300,
EPB41L2, ERAP1, ERBIN, F11, F13B, F2, F5, FBXO7, FMNL3, FNDC3B, GLRX5, GOLGA5P1, GOLGB1, GP9, GPATCH2L, GRAPL, GVINP1, H6PD, HECTD1, HECTD4, HELZ, HERC1, HERC2, HNMT, HPR,
HTT, HUWE1, IFIT6P, IGF2R, IKZF2, IL6ST, INPP5D, INSYN2B, IQGAP1, ITGA4, ITIH1, ITIH2, ITIH3, ITSN2, KDM7A, KIF13B, KLHL6, KMT2C, KMT2D, KRT18P18, LIMD1, LNPEP, LRBA, LRCH1, LRRC37A15P,
LRRK2, LY75, LY75-CD302, LYST, MACF1, MAML2, MAN2A1, MAP3K1, MAP3K2, MAP3K5, MARCKSL1P1, MAT1A, MBNL1, MBNL3, MCTP2, MED13, MED13L, MERTK, MYCBP2, MYO9B, NAP1L4P1, NBPF14, NCKAP1L, NCOA2, NFAT5,
NIPBL, NLRC5, NPIPB5, NR2C2, NR3C1, NUFIP2, OGT, PAH, PALD1, PARP14, PARP4, PCF11, PCGF5, PCNX1, PDS5A, PHF3, PHKA2, PICALM, PIEZO2, PIK3AP1, PIK3R1, PIKFYVE, PLCG2, PLD1, PLG,
PLXDC2, PRDX2P4, PSME4, PTPRJ, RALGAPA2, RALGAPB, RANBP2, RESF1, RIC1, RIPOR3, RNF169, RNF213, ROCK2, RP11-274B21.1, RP11-351I21.6, RP11-632K20.7, RPL7P17, RPS6KA3, RRBP1, RREB1, RUNX1, SERPINA11, SERPINA3, SERPIND1, SERPINF2,
SETX, SFMBT2, SH3TC1, SLC12A6, SLC17A2, SLC2A2, SLC2A5, SLC9A9, SLCO1B1, SLCO2B1, SLFN14, SMARCA2, SMCHD1, SMG1, SMG1P2, SMG1P3, SORL1, SP100, SP3, SPG11, SPOPL, SPTBN1, SRGAP2, SRRM2, SSH2,
STAG1, STK4, STRN, SYNE3, SZT2, TACC1, TASOR2, TCP11L2, TEP1, TET2, TGFBR2, TGOLN2, TIGD1, TLN1, TLR1, TMEM131L, TMEM14EP, TMEM63A, TMT1A, TRANK1, TRAPPC10, TRIO, TRIP12, TRRAP, TUT7,
UBR4, UBR5, UGGT1, UGT2B10, UGT2B27P, USP15, USP24, USP34, UTRN, VPS13A, VPS13B, VPS13C, VPS13D, VWA8, WASH5P, WASHC4, WDFY3, WDFY4, WNK1, ZBED6, ZCCHC2, ZFYVE26, ZNF407, ZZEF1
